Organism: Homo sapiens
Source: Enrichr library Rare Diseases GeneRIF ARCHS4 Predictions
Set type: genes associated with a disease
Resource: https://www.ncbi.nlm.nih.gov/gene/about-generif

Genes (200):
KLK8, SULT2B1, SERPINB5, ANXA8L1, IFFO2, A2ML1, SBSN, CLDN1, ALOX12B, PSORS1C2, PGLYRP3, GRHL3, FLG2, XG, ASPRV1, PLA2G2F, GJB2, RNF39, PLA2G4D, KRT2, KRT6A, SDC1, DSC2, KRT10, LYPD3,
DSP, RDH12, KRT77, TP63, DSC1, SACK1G, DSC3, SERPINB7, TCHH, JUP, LCE1E, IL37, CRCT1, MTRNR2L2, KRT6B, LCE1F, CSTA, PM20D1, SPRR2A, PPL, LCE1B, PERP, TACSTD2, WFDC12, SLURP1,
ENDOU, CDSN, LY6G6C, IRF6, WFDC5, SPRR2F, CST6, CAPNS2, IL20RB, LAD1, SERPINB12, LCE3E, EVPL, ELOVL3, PI3, GJB4, NCCRP1, PGLYRP4, AADACL2, TMEM86A, CNFN, DEFB4B, XKRX, KLK5, EPS8L1,
CASP14, CARD18, KRT6C, PKP1, PLA2G4E, DEFB4A, SFN, PROM2, HAL, GSDMA, ZNF750, PLA2G4F, MAP3K6, DUOXA1, CALML5, LGALS7B, DCD, LCE5A, KPLCE, HR, LORICRIN, PNLIPRP3, LY6D, S100A7A, LCE6A,
ALDH3B2, LCE2C, ADGRF4, SPRR2D, RARG, SERPINB4, AHNAK2, DGAT2L6, POF1B, KRT80, KLK10, KLF5, AADACL3, NLRP10, GJB3, TMPRSS13, SERPINA12, KLK7, KRT27, SPRR2G, SPRR1A, NECTIN4, SACK1B, CWH43, LCE1C,
NECTIN1, PPP1R13L, TMEM79, GJB6, CDHR1, DSG1, GSDMC, SLC10A6, SPRR2B, SPINK5, LIPM, FAM25A, CRYBG1, KRT79, DMKN, FCHSD1, KRT78, EPHX3, CLTB, MAB21L4, PSAPL1, COL17A1, RNASE7, LCE2A, S100A7,
CYP4F22, ALOXE3, FLG, IL36RN, SDR9C7, CTC-518B2.8, RAB25, KRT16, KRT1, FAM25BP, KCNK7, SPRR1B, LCE3D, RP1-20N18.10, FOXN1, AQP3, CERS3, TGM3, IVL, CALML3, TMPRSS11D, TGM5, NDRG1, CLCA2, TRIM29,
KRTDAP, AWAT2, GJB5, GRHL1, SPRR2E, LGALS7, GLTP, SCEL, DSG3, IL36G, LCE2B, LCE1A, ABCA12, SPRR4, BPIFC, SACK1C, PKP3, SH3RF2, CRYBG2, SERPINB13, LCE2D, KRT14, TGM1, KPRP, KLK13

Gene list: Harlequin ichthyosis
